Phenotype: metatarsus
Species: Drosophila melanogaster
Database: FlyBase phenotype annotations (phenotypic class, or the anatomical structure affected)
Description: The first of the tarsal segments of the adult leg. It is located between the tibia and the second tarsal segment and is longer than the other tarsal segments. It has 8 longitudinal rows of bristles around the circumference.
Identifier: FBbt:00004648
Synonyms: 1st tarsal segment; basitarsus; first segment of the tarsus; first tarsal segment; tarsal segment 1
Parent terms: is a tarsal segment
Child terms with annotated genes: prothoracic metatarsus (81); mesothoracic metatarsus (9); metathoracic metatarsus (7)

Genes whose perturbation gives this phenotype (24):
- Ablp (Abnormal leg pattern): Ablp<2>; Ablp<1>
- Antp (Antennapedia): Antp<25> (proximal, somatic clone) PMID:1974324
- Antp::Scr: Antp::Scr<G17.hs> (ectopic) PMID:1976044
- ats (abnormal tarsi): ats<1>
- bowl (brother of odd with entrails limited): bowl<2> (somatic clone) PMID:14573519
- dac (dachshund): dac<MtlT5> (ectopic)
- Delta (delta): Delta<bl5> PMID:11429287; Delta<K2R-HA> PMID:37974242
- Dipr (Distal into proximal): Dipr<1> PMID:6801435
- Dll (Distal-less): Dll<7> PMID:28305718; Dll<8> PMID:28305718; Dll<14> PMID:28305718
- fj (four-jointed): fj<3> PMID:7555705; fj<d1> PMID:8606003; fj<2> PMID:7555705; 1 more
- fng (fringe): fng<13> (somatic clone) PMID:9806911; fng<13> (somatic clone) PMID:10357895
- hth (homothorax): hth<Meis1-P2> (ectopic, somatic clone) PMID:11520984
- jing (jing): jing<unspecified> (somatic clone) PMID:16510782
- klu (klumpfuss): klu<212lR51C> (distal) PMID:9272953
- l(1)63 (lethal (1) 63): l(1)63<1> (heat sensitive) PMID:28305528
- Metatarsi-irregular (Metatarsi irregular): Metatarsi-irregular<1>
- N (Notch): N<l1N-ts1> (heat sensitive) PMID:28305528
- odd (odd skipped): odd<5> (somatic clone) PMID:14573519
- pk (prickle): pk<sple-1> PMID:10485852
- Sb (Stubble): Sb<63b> PMID:2015798; Sb<1> PMID:2015798
- shi (shibire): shi<1> PMID:28305528
- sht (short tarsi): sht<1>
- ss (spineless): ss<D115.7> PMID:9573046
- sx (sexcombless): sx<1>

Further genes annotated to more specific terms (82):
- 5-SZ-3716
- ac (achaete)
- amos (absent MD neurons and olfactory sensilla)
- Asx (Additional sex combs)
- bab1 (bric a brac 1)
- Cdk8 (Cyclin-dependent kinase 8)
- cg (combgap)
- coro (Coronin)
- corto (corto)
- cos (costa)
- crm (cramped)
- CycC (Cyclin C)
- dpp (decapentaplegic)
- Dsp1 (Dorsal switch protein 1)
- dsx (doublesex)
- E(z) (Enhancer of zeste)
- eff (effete)
- en (engrailed)
- esc (extra sexcombs)
- fd96Ca (forkhead domain 96Ca)
- gpp (grappa)
- Gug (Grunge)
- Hcf (Host cell factor)
- HDAC1 (Histone deacetylase 1)
- her (hermaphrodite)
- hfp (half pint)
- His3
- HnRNP-K (Heterogeneous nuclear ribonucleoprotein K)
- hry (hairy)
- ix (intersex)
- KG01932
- kis (kismet)
- kto (kohtalo)
- l(2)05271b
- l(2)28Aa (lethal (2) 28Aa)
- lolal (lola like)
- M(3)80 (Minute (3) 80)
- mor (moira)
- mxc (multi sex combs)
- noi (noisette)
- ovo (ovo)
- pb (proboscipedia)
- Pc (Polycomb)
- Pcl (Polycomblike)
- PCNA (Proliferating cell nuclear antigen)
- pfy (puffy)
- ph-d (polyhomeotic distal)
- ph-p (polyhomeotic proximal)
- Pka-C1 (Protein kinase, cAMP-dependent, catalytic subunit 1)
- por (porcupine)
- Poxn (Pox neuro)
- prt (portabella)
- Psc (Posterior sex combs)
- ptc (patched)
- put (punt)
- pyd (polychaetoid)
- pygo (pygopus)
- qm (quemao)
- RasGAP1 (Ras GTPase activating protein 1)
- rn (rotund)
- RpL15 (Ribosomal protein L15)
- sc (scute)
- scd (sex combs distal)
- Sce (Sex combs extra)
- Scm (Sex comb on midleg)
- Scr (Sex combs reduced)
- skd (skuld)
- Sp1 (Sp1)
- Su(var)3-7 (Suppressor of variegation 3-7)
- Sxl (Sex lethal)
- thic (thickened aristae)
- tkv (thickveins)
- tra (transformer)
- tra2 (transformer 2)
- Trl (Trithorax-like)
- trx (trithorax)
- U2af38 (U2 small nuclear riboprotein auxiliary factor 38)
- Ubx (Ultrabithorax)
- vtd (verthandi)
- wapl (wings apart-like)
- wg (wingless)
- y (yellow)
